Sarcoma, Experimental
Homo sapiens, DisGeNET, all sources

UMLS: C0036216
Class: Neoplastic Process; Experimental Model of Disease

Score 0.3 or more (1):
- EPO (erythropoietin)

Score 0.1 to 0.3 (4):
KRAS NRAS AGPS SLC6A14

Score below 0.1, mostly text-mined (2):
FN1, TNF
